# Status Dysraphicus

Organism: Homo sapiens
Source: DisGeNET, curated associations
Class: Congenital Abnormality

Associated genes (12):
- CFL1 (cofilin 1): score 0.30; CTD; 1 papers
- CHKA (choline kinase alpha): score 0.30; CTD; 1 papers
- FGFR2 (fibroblast growth factor receptor 2): score 0.30; CTD; 1 papers
- MTHFR (methylenetetrahydrofolate reductase): score 0.30; CTD; 1 papers
- PAX3 (paired box 3): score 0.30; CTD; 4 papers
- PCMT1 (protein-L-isoaspartate (D-aspartate) O-methyltransferase): score 0.30; CTD; 1 papers
- PCYT1A (phosphate cytidylyltransferase 1A, choline): score 0.30; CTD; 1 papers
- PDGFRA (platelet derived growth factor receptor alpha): score 0.30; CTD; 1 papers
- PON1 (paraoxonase 1): score 0.30; CTD; 1 papers
- CCL2 (C-C motif chemokine ligand 2): score 0.30; CTD; 1 papers
- TXN2 (thioredoxin 2): score 0.30; CTD; 1 papers
- VANGL2 (VANGL planar cell polarity protein 2): score 0.30; CTD; 1 papers

UMLS: C0038219
